Natural killer cell, Kidney, Renal Cell Carcinoma
Homo sapiens, CellMarker 2.0

Cell Ontology: CL:0000623
Papers: Single-cell transcriptomes from human kidneys reveal the cellular identity of renal tumors. Science (New York, N.Y.) 2018 (PMID 30093597)
Tissue: Kidney
Condition: Renal Cell Carcinoma

Marker genes (8):
- CD160 (CD160 molecule): experiment (PMID 30093597)
- FCGR3A (Fc gamma receptor IIIa): experiment (PMID 30093597)
- KLRB1 (killer cell lectin like receptor B1): experiment (PMID 30093597)
- KLRD1 (killer cell lectin like receptor D1): experiment (PMID 30093597)
- NKG7 (natural killer cell granule protein 7): experiment (PMID 30093597)
- PRF1 (perforin 1): experiment (PMID 30093597)
- XCL1 (X-C motif chemokine ligand 1): experiment (PMID 30093597)
- XCL2 (X-C motif chemokine ligand 2): experiment (PMID 30093597)
